Disease: neuronal ceroid lipofuscinosis 7
Species: Danio rerio
Database: Alliance of Genome Resources disease annotations
Description: A neuronal ceroid lipofuscinosis that is characterized by late-infantile onset of symptoms (seizures or motor impairment followed by mental regression, myoclonus, speech impairment, loss of vision, and personality disorders) and has material basis in homozygous or compound heterozygous mutation in the MFSD8 gene on chromosome 4q28.
Identifier: DOID:0110722
Synonyms: CLN7
Parent terms: is a autosomal recessive disease; is a neuronal ceroid lipofuscinosis
Evidence codes: IEA electronic annotation

Associated genes (3):
- acvr1l (activin A receptor, type 1 like): implicated via orthology, IEA based on sax (Dme)
- acvrl1 (activin A receptor like type 1): implicated via orthology, IEA based on sax (Dme)
- mfsd8 (major facilitator superfamily domain containing 8): implicated via orthology, IEA based on Cln7 (Dme), MFSD8 (Hsa), Mfsd8 (Mmu)
